cytoplasmic vesicle
Nakaseomyces glabratus CBS 138, Gene Ontology annotations

A vesicle found in the cytoplasm of a cell.

Identifier: GO:0031410
Parent terms: is a intracellular vesicle; part of cytoplasm
Child terms with annotated genes: endosome (13); Golgi-associated vesicle (2); transport vesicle (6); coated vesicle (6); endocytic vesicle (3); cytoplasmic vesicle membrane (6); secretory vesicle (2)
Aspect: cellular component
Evidence codes: IDA direct assay; IEA electronic annotation

Genes annotated directly (2):
- AQR1 (Aqr1p): located in, IDA PMID:23805133
- CAGL0I08833g: located in, IEA

Further genes annotated to more specific terms (21):
- CAGL0I06358g
- CRN1 (coronin)
- DAP1 (Dap1p)
- CAGL0D03938g
- CAGL0E06160g
- CAGL0F08063g
- CAGL0H00242g
- CAGL0E06226g
- VPS30 (beclin 1)
- CAGL0I07095g
- APS1 (Aps1p)
- CAGL0A03718g
- CAGL0H03003g
- CAGL0F06545g
- CAGL0J04312g
- CAGL0G01430g
- CAGL0M08008g
- PEP12 (SNAP receptor PEP12)
- CAGL0F05269g
- CAGL0K00869g
- CAGL0I02156g
